primary pigmented nodular adrenocortical disease 4
Rattus norvegicus, Alliance of Genome Resources disease annotations

A primary pigmented nodular adrenocortical disease that has material basis in duplication on chromosome 19p13 that includes the PRKACA gene.

Identifier: DOID:0070549
Synonyms: adrenal Cushing syndrome, due to PPNAD4; chromosome 19p13 duplication syndrome; PPNAD4
Parent terms: is a autosomal dominant disease; is a primary pigmented nodular adrenocortical disease
Evidence codes: IEA electronic annotation

Associated genes (1):
- Prkaca (protein kinase cAMP-activated catalytic subunit alpha): implicated via orthology, IEA based on PRKACA (Hsa)
